Organism: Xenopus laevis
Source: Alliance of Genome Resources disease annotations
Evidence codes: IEA electronic annotation

Associated genes (1):
- shq1.L (SHQ1, H/ACA ribonucleoprotein assembly factor L homeolog): implicated via orthology, IEA based on SHQ1 (Hsa)

Disease: dystonia 35, childhood-onset
A dystonia characterized by the onset of a dystonic movement disorder in the first year of life that has material basis in compound heterozygous mutation in the SHQ1 gene on chromosome 3p13.
Identifier: DOID:0060955
Synonyms: DYT35
Parent terms: is a autosomal recessive disease; is a dystonia
